Organism: Mus musculus
Source: CellMarker 2.0
Tissue: Sciatic nerve
Condition: normal

Marker genes (2):
- Btla (B and T lymphocyte associated): experiment (PMID 35058362)
- Siglech (sialic acid binding Ig-like lectin H): experiment (PMID 35058362)

Cell type: Plasmacytoid dendritic cell(pDC), Sciatic nerve
Cell Ontology: CL:0000784
Papers: Pathogenic TNF-α drives peripheral nerve inflammation in an Aire-deficient model of autoimmunity. Proceedings of the National Academy of Sciences of the United States of America 2022 (PMID 35058362)
